Organism: Arabidopsis thaliana
Source: miEAA, miRBase Seed family mature

microRNAs (1):
ath-miR419

microRNA set: UAUGAAU
